# GCC2

Organism: Homo sapiens
Source: Harmonizome dataset Pathway Commons Protein-Protein Interactions
Set type: interacting protein
Association: protein-protein associations from low-throughput or high-throughput protein-protein interaction data
Measurement: association by data aggregation

GRIP and coiled-coil domain containing 2. The protein encoded by this gene is a peripheral membrane protein localized to the trans-Golgi network. It is sensitive to brefeldin A. This encoded protein contains a GRIP domain which is thought to be used in targeting. Alternative splicing results in multiple transcript variants. [provided by RefSeq, Jul 2009] (NCBI Entrez Gene Database, 9648)

Genes (220):
A1BG, A2M, ACSM2B, ACTB, AHSG, AKAP8, ALB, ALDH18A1, APCS, APOA1, APOA2, APOA4, APOC1, APOC2, APOC3, APOE, APOM, ARL1, BAIAP2L1, BAZ1A, BCLAF1, BICD2, C1R, C1S, C3,
C4A, C4BPA, C4BPB, C6, CACYBP, CD5L, CFH, CGN, CLU, CNTRL, COIL, COL6A6, CP, CPT1A, CSE1L, CTTNBP2, CTTNBP2NL, CWC15, DBN1, DDX50, DHX16, DNA2, DOK6, DUOX1, EFTUD2,
EIF2A, EPS15L1, EPYC, ESR1, ESR2, EXOSC10, EXOSC4, F2, FGA, FGB, FGFR1OP2, FGG, FMR1, FN1, FTSJ3, FXR2, GC, GNL3, GSN, GTF3C2, GTF3C3, GTF3C4, GTF3C5, H2BC12L, H4C6,
HECTD1, HERC2, HNRNPCL1, HNRNPH2, HP, HPR, HRG, HSPA1B, HSPA8, IGFALS, IGHG2, IGLC2, IGLL5, ITIH2, ITIH4, KANK2, KEAP1, KIRREL1, KLC1, KNG1, LACTB, LAMB1, LAS1L, LIMA1, LRRC59,
LUM, MAP4K4, MED1, MED17, MED4, MIDEAS, MKI67, MLLT1, MOB4, MRPS15, MRPS22, MYBBP1A, MYH13, MYH14, MYH4, MYH7, MYH7B, MYL6, MYLK2, MYO1C, MYO1D, NAT10, NCOA3, NEBL, NEFH,
NKRF, NOLC1, NOP56, NRIP1, OPTN, ORM2, PELP1, PGAM5, PIP, PKP3, PLG, POLR1E, POM121, PON1, PON3, PPP2R1B, PPRC1, PSMD12, PTCD3, PTPN23, PURA, PURB, PWP1, RAB6A, RAD23A,
RBM10, RBM14, RBM28, RFC1, RFC2, RFC4, RIMS2, RPL10A, RPL17, RPL18A, RPL23, RPL29, RPL36AL, RPL7, RPL7A, RPLP0, RPS11, RPS13, RPS16, RPS17, RPS18, RPS25, RPS26, RPS27L, RPS3,
RPS4X, RPS9, RRP1, RRP12, RRP1B, SAA2, SAA4, SEMG2, SENP3, SHROOM3, SLMAP, SMARCA5, SMN2, SPOUT1, SPTBN2, SPTLC2, SRRM2, STAU1, STK31, STRIP1, STRIP2, STRN, STRN3, STRN4, SURF6,
TTC21B, TTR, UBA52, UBC, UBE2L3, UBN1, UBR3, VMAC, VPS41, VTN, WDR18, WNK4, ZC3H18, ZC3HAV1, ZFP91, ZFR, ZNF512B, ZNF638, ZRANB1, ZSWIM9

Link: http://www.ncbi.nlm.nih.gov/gene/9648
